fospropofol
Homo sapiens, DrugCentral

Targets (13):
- GABRA1 (gamma-aminobutyric acid type A receptor subunit alpha1): positive allosteric modulator; mechanism of action; ion channel
- GABRA2 (gamma-aminobutyric acid type A receptor subunit alpha2): positive allosteric modulator; mechanism of action; ion channel
- GABRA3 (gamma-aminobutyric acid type A receptor subunit alpha3): positive allosteric modulator; mechanism of action; ion channel
- GABRA4 (gamma-aminobutyric acid type A receptor subunit alpha4): positive allosteric modulator; mechanism of action; ion channel
- GABRA5 (gamma-aminobutyric acid type A receptor subunit alpha5): positive allosteric modulator; mechanism of action; ion channel
- GABRA6 (gamma-aminobutyric acid type A receptor subunit alpha6): positive allosteric modulator; mechanism of action; ion channel
- GABRB1 (gamma-aminobutyric acid type A receptor subunit beta1): positive allosteric modulator; mechanism of action; ion channel
- GABRB2 (gamma-aminobutyric acid type A receptor subunit beta2): positive allosteric modulator; mechanism of action; ion channel
- GABRB3 (gamma-aminobutyric acid type A receptor subunit beta3): positive allosteric modulator; mechanism of action; ion channel
- GABRD (gamma-aminobutyric acid type A receptor subunit delta): positive allosteric modulator; mechanism of action; ion channel
- GABRG1 (gamma-aminobutyric acid type A receptor subunit gamma1): positive allosteric modulator; mechanism of action; ion channel
- GABRG2 (gamma-aminobutyric acid type A receptor subunit gamma2): positive allosteric modulator; mechanism of action; ion channel
- GABRG3 (gamma-aminobutyric acid type A receptor subunit gamma3): positive allosteric modulator; mechanism of action; ion channel
